# forebrain-midbrain boundary formation

Organism: Rattus norvegicus
Source: Gene Ontology annotations
Aspect: biological process
Evidence codes: ISO sequence orthology

The process whose specific outcome is the creation of the forebrain-midbrain boundary.

Genes annotated directly (1):
- Pax6 (paired box 6): acts upstream of or within, ISO

Identifier: GO:0021905
Parent terms: is a formation of anatomical boundary; is a animal gross anatomical part developmental process; part of rostrocaudal neural tube patterning
